Organism: Homo sapiens
Source: Enrichr library lncHUB lncRNA Co-Expression
Set type: genes whose expression correlates most with the named gene across public RNA-seq samples
Resource: https://amp.pharm.mssm.edu/lnchub/

Genes (100):
AGO3, ANKRD36, ANKRD36B, ANKRD61, ANKS3, ATG2B, ATP5F1B, ATXN7L3B, BAG5, BASP1, BAZ2A, BBX, BDKRB2, BIN1, BMP5, CEP290, CEP83, CHRD, CHSY1, CPSF6, CPZ, CS, CYTL1, DEPDC4, DICER1,
DNAJC14, DRD1, DYRK2, EFCC1, EML1, FBXO31, FOXC2, FOXF1, FOXL1, FOXS1, FREM1, GCNT7, GLI1, GLT8D2, GNB5, GPR78, GSC, HCFC2, HSP90B1, IL22, INO80D, LHX4, LRP1, MARS1, MYSM1,
NACA, OCLM, OR6C76, PAPOLA, PCBP3, PIP4K2C, PIWIL3, POU5F2, PRPF38A, PTCH1, PTGES3, PYGM, QSOX2, R3HDM2, RAB21, RBM20, RC3H1, RCOR1, SCUBE3, SCYL2, SFRP5, SHPRH, SMARCC2, SNTG2, SOX18,
SPATA31G1, SPDYE1, SPDYE16, SPDYE5, TAGAP, TAS2R13, TAS2R19, TAS2R20, TAS2R3, TAS2R30, TAS2R31, TAS2R4, TDG, TECPR2, TRAF3, TRIM49B, TRPV6, TSHZ3, TUT4, UQCC6, YY1, ZBTB37, ZNF460, ZNF678, ZNF839

Set: LCMT1-AS2
